Rap1 signalling
Homo sapiens, miEAA, miRPathDB Reactome mature

microRNAs (11):
- hsa-miR-378a-3p
- hsa-miR-19b-3p
- hsa-miR-6744-5p
- hsa-miR-19a-3p
- hsa-miR-1255a
- hsa-miR-513c-3p
- hsa-miR-1255b-5p
- hsa-miR-3606-3p
- hsa-miR-513a-3p
- hsa-miR-22-3p
- hsa-miR-4799-5p
